Organism: Homo sapiens
Source: ChEA3 tissue library, muscle
Content: genes co-expressed with the factor in samples of this tissue

Co-expressed genes (300):
ZNF28, CSNK1G1, ZNF260, MRPS31P4, ZNF468, ZNF816, ZNF761, MOB1A, ROCK1, CTD-2331H12.8, FAM91A1, CSNK1A1, ZNF322, STX6, RP11-458D21.5, ZNF616, TOPORS, ZNF354C, ZFP90, PAFAH1B2, SHQ1, ZNF701, ZDHHC20, BMS1P22, SLC30A5,
CREB1, ZNF410, ZNF841, ZNF267, ZNF813, PRIM2, EAF1, IFT70A, LRRC58, IFT70B, ZNF596, AKAP10, TNPO1, ZNF699, SNAPC1, ASCC3, MGAT2, C3orf38, NBPF20, ACAP2, SPTLC1, PRPF40A, EXO5, ZNF286A, SOAT1,
BMS1P7, DNAJC14, WASHC2FP, DNAJB14, EEF1DP3, ZNF180, ZBTB1, STK4, ZNF329, RP11-113D6.10, SLC39A9, SMARCA5, ZNF718, PARPBP, ACBD3, BMS1P4, UBA6, RAP2B, TTC5, SLC25A51, AC093724.2, SMARCAD1, TMED7-TICAM2, SEC22B, SOCS4,
PTEN, MIS18BP1, GNB4, RAP1GDS1, C21orf91, WASHC4, NBPF3, RLIM, TCP11L1, SRBD1, PALB2, TMOD3, TMTC3, EXOC1, XRN2, ZNF184, DYNC2H1, LIN54, UHRF2, SNX14, POT1, ADAM10, CTD-2561J22.2, AQR, ZNF92,
RPS4XP16, WASHC2EP, ZNF229, ZNF525, ATP11B, NECTIN3, CENPN, PSD3, NRIP3, ZBTB41, GOLM2, ZNF624, GNAI3, LDAH, ETAA1, CSNK1G3, RO60, TRIM59, CANX, TMF1, H2BP1, VMA21, PPP4R2, NANP, HDX,
TASOR, ZSCAN20, CFAP97, SACM1L, ADAM17, ALG10, CLTC, TAF2, RECQL, ZNF8-ERVK3-1, DHX8, TMX1, FAM187A, WDR76, KLHL11, GOPC, CMTR2, CDYL2, COPB1, CCDC77, ZNF512, RPL23AP34, IQGAP1, OBI1, LINC03124,
VPS4B, NBPF25P, ULBP1, TMED2, BRCA2, ZNF737, BMS1P3, RAB22A, RP11-453E17.3, HNRNPA1L2, IRAK4, TMEM260, RPL23AP64, RBBP9, PDGFC, AC093616.4, ATL3, ZNF578, SAR1A, AP3B1, BBS10, LL22NC03-80A10.6, KIF20B, GTF2H1, DPY19L4,
RPL23AP53, SRD5A3, EXOC5, BBS7, CEP295, HIF1A, TWF1, SCAMP1, SEC22C, STXBP4, RNGTT, FAM111A, GALNT7, USP3, WRN, CTDSPL2, H3-7, SLC2A13, BAZ1A, UBXN8, ZNF876P, DSEL, BBX, TEX10, GDI2,
DNAAF19, REEP3, DNAJC3, NBPF26, CTD-2116N17.1, SMG1P6, TLCD5, ATP6V1A, LRRC74BNL, GCC2, ZUP1, SLC71A1, TMED7, ZNF107, ZZZ3, KNL1, ADSS2, POLR2B, ODF2, ZNF57, RAB11FIP2, MOCS3, BMS1P8, ZNF836, GLUD1,
CTNNB1, SS18, ARSK, FUT4, STK17B, MRPS31P5, DPY19L1, MYO5A, RP11-717K11.2, CIBAR1, FBXO4, ZNF486, RAB8B, CEP152, HOXB7, ZNF137P, RUNX2, RP11-848P1.9, SET, NOL10, RP11-98J23.2, AC092835.2, ZNF654, RCAN3, STAMBPL1,
TAOK1, WDR36, SGO1, PHLPP2, PHTF1, TAF1B, RIOX1, RBM45, TDP1, HSPA8P4, ITPRIPL2, PDE10A, MBL1P, HNRNPF, ZSCAN12, MANEA, PFN1P6, FAM216A, RGS17, KLHL9, CCNF, ZMYM1, AC025335.1, MAN2A1, AL109923.1,
WASHC2C, SMG1P2, RARS1, CAPRIN1, ACSL4, CTTNBP2NL, BCAT1, SHLD2, AHR, CHEK1, KIF14, BMS1P10, GABPA, SLC35A5, ACSL3, ULK4, ZBTB35, EPS8, AGPS, DCAF13, TCTN2, HNRNPA1P16, SP3, C1GALT1, ECT2

Transcription factor: ZNF845 (zinc finger protein 845)
